Organism: Homo sapiens
Source: Harmonizome dataset Pathway Commons Protein-Protein Interactions
Set type: interacting protein
Association: protein-protein associations from low-throughput or high-throughput protein-protein interaction data
Measurement: association by data aggregation

Genes (2):
DLG1 RYK

Set: GPR125
adhesion G protein-coupled receptor A3. This gene encodes a member of the G protein-coupled receptor superfamily. This membrane protein may play a role in tumor angiogenesis through its interaction with the human homolog of the Drosophila disc large tumor suppressor gene. This gene is mapped to a candidate region of chromosome 4 which may be associated with bipolar disorder and schizophrenia. [provided by RefSeq, Oct 2012] (NCBI Entrez Gene Database, 166647)
Link: http://www.ncbi.nlm.nih.gov/gene/166647
